Organism: Sus scrofa
Source: Gene Ontology annotations
Aspect: cellular component
Evidence codes: IEA electronic annotation

Genes annotated directly (3):
- LAMC2 (laminin subunit gamma 2): part of, IEA
- LAMA3 (laminin subunit alpha 3): part of, IEA
- LAMB3 (laminin subunit beta 3): part of, IEA

GO term: laminin-332 trimer
A laminin complex composed of alpha3, beta3 and gamma2 polypeptide chains.
Identifier: GO:0005610
Synonyms: laminin-3A32 complex; laminin-5A complex
Parent terms: is a laminin trimer
